isopentenyl-diphosphate delta-isomerase activity (GO:0004452)
Mus musculus, miEAA, GO Annotations indirect mature

microRNAs (6):
mmu-miR-1927, mmu-miR-290a-5p, mmu-miR-292a-5p, mmu-miR-339-3p, mmu-miR-3471, mmu-miR-380-3p
